age related macular degeneration
Xenopus tropicalis, Alliance of Genome Resources disease annotations

A degeneration of macula and posterior pole that is characterized by a loss of vision in the center of the visual field (the macula) resulting from damage to the retina and resulting in blurring of the sharp central vision.

Identifier: DOID:10871
Synonyms: age related maculopathies; age related maculopathy; senile macular degeneration; senile macular retinal degeneration
Parent terms: is a autosomal dominant disease; is a degeneration of macula and posterior pole
Child terms with annotated genes: Stargardt disease (4); age related macular degeneration 1 (10); age related macular degeneration 2 (1); age related macular degeneration 4 (4); age related macular degeneration 6 (1); age related macular degeneration 7 (11); age related macular degeneration 9 (8); age related macular degeneration 11 (3); age related macular degeneration 13 (1); age related macular degeneration 14 (2); age related macular degeneration 15 (1); age related macular degeneration 5 (1)
Evidence codes: IEA electronic annotation

Associated genes (5):
- ccr2 (chemokine (C-C motif) receptor 2): implicated via orthology, IEA based on Ccr2 (Mmu)
- htra4 (htra serine peptidase 4): implicated via orthology, IEA based on HTRA1 (Hsa)
- htra1 (htra serine peptidase 1): implicated via orthology, IEA based on HTRA1 (Hsa)
- ppargc1a (PPARG coactivator 1 alpha): implicated via orthology, IEA based on Ppargc1a (Mmu)
- fbln5 (fibulin 5): implicated via orthology, IEA based on FBLN5 (Hsa)

Further genes annotated to more specific terms (31):
- rdh8 (retinol dehydrogenase 8)
- XB990108 (cystatin-like)
- apob (apolipoprotein B)
- ercc6 (excision repair cross-complementation group 6)
- LOC100492134 (complement C3)
- c9 (complement C9)
- LOC100497957 (coagulation factor XIII B chain)
- rax2 (retina and anterior neural fold homeobox 2)
- LOC100492966 (A.superbus venom factor 1)
- LOC108646250 (complement C3)
- cryba1 (crystallin beta A1)
- prom1 (prominin 1)
- elovl4 (ELOVL fatty acid elongase 4)
- svep1l (sushi, von Willebrand factor type A, EGF and pentraxin domain containing 1 like)
- hmcn1 (hemicentin 1)
- c3 (complement C3)
- cfhr5 (complement factor H related 5)
- vldlr (very low density lipoprotein receptor)
- LOC100497914 (complement C3)
- c2 (complement C2)
- LOC100498318 (cystatin-like)
- LOC101734099 (complement C3)
- LOC100497496 (coagulation factor XIII B chain)
- LOC100491968 (complement C3)
- LOC100497762 (complement C3)
- cfb (complement factor B)
- apoe (apolipoprotein E)
- abca4 (ATP binding cassette subfamily A member 4)
- cfi (complement factor I)
- cfh (complement factor H)
- cst8 (cystatin-C)
